Organism: Rattus norvegicus
Source: TransmiR v3, ChIP-seq

Level 1: binding at a predicted promoter (10):
- rno-mir-7a-2
- rno-mir-3084a-2
- rno-mir-1949
- rno-mir-320
- rno-mir-3084a-4
- rno-mir-3570
- rno-mir-374
- rno-mir-3085
- rno-mir-632
- rno-mir-421

Level 2: binding at a promoter supported by high-throughput data (27):
- rno-mir-22
- rno-mir-7a-1
- rno-mir-30a
- rno-mir-30c-2
- rno-mir-207
- rno-mir-205
- rno-mir-761
- rno-mir-133c
- rno-mir-628
- rno-mir-181a-1
- rno-mir-3075
- rno-mir-145
- rno-let-7i
- rno-mir-143
- rno-mir-1956
- rno-mir-1843b
- rno-mir-3064
- rno-mir-30d
- rno-mir-26b
- rno-mir-21
- rno-mir-140
- rno-mir-199a
- rno-mir-148b
- rno-mir-181b-1
- rno-mir-3542-2
- rno-mir-6326
- rno-mir-3571

Transcription factor: Dlx4 (distal-less homeobox 4)
